# PMC8758774-41419 2022 4506 MOESM8 ESM.xlsx-Sheet1-Supplementary Table 7 Upregulated And Downregulated Genes In LX-2 Cells After Incubation With ExoHCT116 KD Compared With ExoHCT116 KD Ctrl AR

Organism: Homo sapiens
Source: Enrichr library Rummagene transcription factors
Set type: gene sets mined from supplementary tables of open-access papers
Resource: https://rummagene.com/

Genes (13):
ANGPTL4, BHLHE40, BMP4, CXCL5, CXCL6, ID1, LOX, MMP2, NDRG1, NPR3, SERPINE1, STC1, TGFBI

Study: PMC8758774
